Relations of Homo sapiens EIF1AD in curated interaction databases, through Pathway Commons

EIF1AD interacts with AMPD2 (BioGRID) [PMID 33961781]; AP2M1 (IntAct/BioGRID) [PMID 32296183]; ARRB2 (BioGRID) [PMID 33961781]; BEND7 (IntAct/BioGRID) [PMID 21516116, 25416956, 31515488, 32296183]; CAMKV (BioGRID) [PMID 33961781]; CASK (BioGRID) [PMID 33961781]; CCDC106 (IntAct/BioGRID) [PMID 32296183]; CEP55 (IntAct/BioGRID) [PMID 25416956, 31515488]; CEP76 (IntAct/BioGRID) [PMID 32296183]; CHEK1 (BioGRID) [PMID 33961781]; CLNS1A (BioGRID) [PMID 35271311]; CSNK1E (BioGRID) [PMID 33961781]; CSNK1G3 (BioGRID) [PMID 33961781]; CSNK2A2 (BioGRID) [PMID 35271311]; CTC1 (BioGRID) [PMID 33961781]; DIP2B (BioGRID) [PMID 33961781]; DLG3 (BioGRID) [PMID 33961781]; DPPA2 (BioGRID) [PMID 21516116]; DUS3L (BioGRID) [PMID 33961781]; ECT2 (BioGRID) [PMID 33961781]; ELAVL1 (BioGRID) [PMID 19322201]; GAS8 (IntAct/BioGRID) [PMID 32296183]; GATA6 (BioGRID) [PMID 33961781]; GCSAML (IntAct/BioGRID) [PMID 32296183]; GLYR1 (IntAct/BioGRID) [PMID 25416956, 31515488].
EIF1AD interacts with GNB1L (BioGRID) [PMID 33961781]; GRK6 (BioGRID) [PMID 33961781]; GTF2H4 (IntAct/BioGRID) [PMID 32296183]; HBS1L (IntAct/BioGRID) [PMID 28514442, 33961781]; HEXIM1 (BioGRID) [PMID 33961781]; HNF4A (BIND) [PMID 14988562]; HNRNPLL (BioGRID) [PMID 33961781]; HOXB9 (BioGRID) [PMID 33961781]; IP6K1 (BioGRID) [PMID 33961781]; ISL2 (BioGRID) [PMID 33961781]; KDM8 (IntAct/BioGRID) [PMID 24981860]; KLHL42 (BioGRID) [PMID 33961781]; LNX1 (IntAct/BioGRID) [PMID 32296183]; LRRC47 (BioGRID) [PMID 33961781]; MAP4K5 (BioGRID) [PMID 32640226, 33961781]; MCAT (BioGRID) [PMID 33961781]; MEOX2 (IntAct/BioGRID) [PMID 25416956]; MGME1 (BioGRID) [PMID 33961781]; MID1 (BioGRID) [PMID 33961781]; MID2 (IntAct/BioGRID) [PMID 32296183]; MND1 (BioGRID) [PMID 33961781]; MOV10 (BioGRID) [PMID 22658674]; MREG (IntAct/BioGRID) [PMID 32296183]; MTERF1 (BioGRID) [PMID 33961781]; NAXD (BioGRID) [PMID 33961781].
EIF1AD interacts with NXF1 (BioGRID) [PMID 22658674]; PALS2 (BioGRID) [PMID 33961781]; PAX6 (IntAct/BioGRID) [PMID 32296183]; PBX4 (IntAct/BioGRID) [PMID 32296183]; PDCD2L (BioGRID) [PMID 33961781]; PICK1 (IntAct/BioGRID) [PMID 32296183]; PINX1 (IntAct/BioGRID) [PMID 32296183]; POLD2 (BioGRID) [PMID 33961781]; POLR1E (BioGRID) [PMID 33961781]; POLR1G (BioGRID) [PMID 33961781]; PSMC3IP (BioGRID) [PMID 33961781]; RACK1 (BioGRID) [PMID 35271311]; RASSF10 (IntAct/BioGRID) [PMID 32296183]; RBAK (IntAct/BioGRID) [PMID 32296183]; RBM48 (IntAct/BioGRID) [PMID 32296183]; RBPJ (BioGRID) [PMID 33961781]; RIOK1 (BioGRID) [PMID 35271311]; RNF138 (BioGRID) [PMID 33961781]; RPS11 (BioGRID) [PMID 35271311]; RPS16 (BioGRID) [PMID 35271311]; SCLY (BioGRID) [PMID 33961781]; SDCBP (IntAct/BioGRID) [PMID 25416956, 32296183]; SDCBP2 (IntAct/BioGRID) [PMID 21516116, 25416956, 32296183]; SNX27 (BioGRID) [PMID 33961781]; STAT1 (IntAct/BioGRID/HPRD) [PMID 16189514, 25416956].
EIF1AD interacts with STN1 (BioGRID) [PMID 33961781]; STX11 (IntAct/BioGRID) [PMID 25416956, 32296183]; SUB1 (BioGRID) [PMID 35831314]; SUN2 (IntAct) [PMID 22555292]; TBC1D23 (BioGRID) [PMID 33961781]; TBC1D5 (IntAct/BioGRID) [PMID 25416956, 31515488]; TEPSIN (IntAct/BioGRID) [PMID 32296183]; TLE5 (IntAct/BioGRID) [PMID 32296183]; TNNI1 (IntAct/BioGRID) [PMID 32296183]; TRMT1L (BioGRID) [PMID 33961781]; TRMT61B (BioGRID) [PMID 33961781]; UTP6 (BioGRID) [PMID 33961781]; WDR45B (BioGRID) [PMID 33961781]; ZBTB14 (IntAct/BioGRID) [PMID 25416956]; ZBTB8A (IntAct/BioGRID) [PMID 25416956, 32296183]; ZNF280A (IntAct/BioGRID) [PMID 32296183]; ZNF521 (IntAct/BioGRID) [PMID 32296183]; ZNF558 (IntAct/BioGRID) [PMID 32296183]; ZRANB1 (BioGRID) [PMID 35944360].